Organism: Homo sapiens
Source: Gene Ontology annotations
Aspect: biological process
Evidence codes: IEA electronic annotation; IMP mutant phenotype; ISS sequence or structural similarity

Genes annotated directly (1):
- HID1 (HID1 domain containing): involved in, IMP PMID:37751424; ISS; IEA

GO term: dense core granule biogenesis
A cellular process that results in the biosynthesis of constituent macromolecules, assembly, and arrangement of constituent parts of a dense core granule. Includes biosynthesis of constituent macromolecules, and those macromolecular modifications that are involved in synthesis or assembly of the dense core granule.
Identifier: GO:0061110
Parent terms: is a cellular component biogenesis
